GO term: metanephric glomerulus vasculature development
Species: Macaca mulatta
Database: Gene Ontology annotations
Description: The biological process whose specific outcome is the progression of a metanephric glomerulus vasculature from an initial condition to its mature state. This process begins with the formation of the metanephric glomerulus vasculature and ends with the mature structure. The metanephric glomerulus vasculature is composed of the tubule structures that carry blood or lymph in the metanephric glomerulus.
Identifier: GO:0072239
Parent terms: is a glomerulus vasculature development; part of metanephric glomerulus development
Child terms with annotated genes: metanephric glomerular mesangium development (2); metanephric glomerulus vasculature morphogenesis (3)
Aspect: biological process
Evidence codes: IEA electronic annotation

Genes annotated directly (1):
- OSR1 (odd-skipped related transcription factor 1): involved in, IEA

Further genes annotated to more specific terms (4):
- CD34 (CD34 molecule)
- PDGFRB (platelet derived growth factor receptor beta)
- TCF21 (transcription factor 21)
- PDGFRA (platelet derived growth factor receptor alpha)
